Organism: Homo sapiens
Source: DisGeNET, all sources
Class: Pathologic Function

Score 0.3 or more (3):
- CTH (cystathionine gamma-lyase)
- NDP (norrin cystine knot growth factor NDP)
- NF1 (neurofibromin 1)

Score 0.1 to 0.3 (7):
- VEGFA (vascular endothelial growth factor A)
- EPHA2 (EPH receptor A2)
- LRP1 (LDL receptor related protein 1)
- LRP5 (LDL receptor related protein 5)
- BEST1 (bestrophin 1)
- FZD4 (frizzled class receptor 4)
- IKBKG (inhibitor of nuclear factor kappa B kinase regulatory subunit gamma)

Score below 0.1, mostly text-mined (2):
EPO HGF

Disease: Retinal Neovascularization
UMLS: C0035320
